pleuropneumonia
Homo sapiens, Rat Genome Database disease ontology annotations

A pneumonia accompanied by inflammation of the pleura and accumulation of pus in the pleural space caused by bacteria.

Identifier: DOID:14319
Synonyms: pleuropneumonias
Parent terms: is a pleurisy; is a pneumonia
Evidence codes: ISO sequence orthology

Genes annotated directly (1):
- ALOX5 (arachidonate 5-lipoxygenase): ISO PMID:12773506
